Transcription factor: NAB2 (NGFI-A binding protein 2)
Species: Homo sapiens
Database: TFLink, small-scale evidence

Targets (2):
- BCAR1 (BCAR1 scaffold protein, Cas family member): inferred by curator [TRRUST]; PMID 29087512, 22431919
- RBL2 (RB transcriptional corepressor like 2): inferred by curator [TRRUST]; PMID 29087512, 22431919
